# negative regulation of single stranded viral RNA replication via double stranded DNA intermediate (GO:0045869)

Organism: Mus musculus
Source: miEAA, GO Annotations indirect mature

microRNAs (38):
mmu-let-7a-5p, mmu-miR-10a-5p, mmu-miR-10b-5p, mmu-miR-1192, mmu-miR-1195, mmu-miR-1199-5p, mmu-miR-149-5p, mmu-miR-155-5p, mmu-miR-181a-5p, mmu-miR-181b-5p, mmu-miR-1896, mmu-miR-196a-5p, mmu-miR-19b-3p, mmu-miR-24-3p, mmu-miR-26a-5p, mmu-miR-290a-5p, mmu-miR-292a-5p, mmu-miR-298-5p, mmu-miR-3082-5p, mmu-miR-3089-5p, mmu-miR-30b-5p, mmu-miR-33-5p, mmu-miR-339-5p, mmu-miR-344-3p, mmu-miR-344c-3p,
mmu-miR-363-5p, mmu-miR-425-5p, mmu-miR-451a, mmu-miR-495-3p, mmu-miR-546, mmu-miR-665-3p, mmu-miR-706, mmu-miR-709, mmu-miR-759, mmu-miR-7b-5p, mmu-miR-804, mmu-miR-876-5p, mmu-miR-9-5p
